Organism: Homo sapiens
Source: miEAA, NPInter mature

microRNAs (40):
hsa-miR-129-5p, hsa-miR-1306-3p, hsa-miR-132-3p, hsa-miR-136-3p, hsa-miR-139-3p, hsa-miR-140-3p, hsa-miR-146a-3p, hsa-miR-146b-5p, hsa-miR-149-3p, hsa-miR-151a-3p, hsa-miR-151b, hsa-miR-196b-3p, hsa-miR-212-5p, hsa-miR-214-5p, hsa-miR-22-3p, hsa-miR-296-3p, hsa-miR-320b, hsa-miR-320c, hsa-miR-331-3p, hsa-miR-342-3p, hsa-miR-361-3p, hsa-miR-365a-3p, hsa-miR-365b-3p, hsa-miR-370-3p, hsa-miR-375-3p,
hsa-miR-409-5p, hsa-miR-425-5p, hsa-miR-431-5p, hsa-miR-4429, hsa-miR-491-3p, hsa-miR-493-5p, hsa-miR-520a-5p, hsa-miR-520b-3p, hsa-miR-520c-3p, hsa-miR-532-3p, hsa-miR-582-3p, hsa-miR-615-3p, hsa-miR-668-3p, hsa-miR-6893-3p, hsa-miR-7153-5p

microRNA set: NONHSAG020714
